# JOSD1

Organism: Homo sapiens
Source: Harmonizome dataset Pathway Commons Protein-Protein Interactions
Set type: interacting protein
Association: protein-protein associations from low-throughput or high-throughput protein-protein interaction data
Measurement: association by data aggregation

Josephin domain containing 1.  (NCBI Entrez Gene Database, 9929)

Genes (13):
ELAVL1, CALM1, USP28, UBC, TRIM54, USP21, STUB1, LNX1, TRIM27, USP15, PJA1, TIMM8A, TRIM63

Link: http://www.ncbi.nlm.nih.gov/gene/9929
